# Bietti crystalline corneoretinal dystrophy

Organism: Homo sapiens
Source: GenCC gene-disease validity submissions

Genes (1):
- CYP4V2 (cytochrome P450 family 4 subfamily V member 2): definitive (autosomal recessive, ClinGen) PMID:15042513 PMID:15937078; definitive (autosomal recessive, Illumina) PMID:15042513 PMID:15937078; strong (autosomal recessive, Labcorp Genetics (formerly Invitae)) PMID:15042513 PMID:15937078; strong (autosomal recessive, Laboratory for Molecular Medicine); 2 more

Identifier: MONDO:0008865
